Organism: Homo sapiens
Source: ChEA3 tissue library, colon
Content: genes co-expressed with the factor in samples of this tissue

Co-expressed genes (300):
B4GALNT4, TRIM67, LINGO1, HCN4, TUBB4A, GAREM2, MSI1, MAPK8IP2, MGAT5B, APLP1, KNDC1, PRR36, PAX2, LMX1B, BSN, KIF5A, LHX5, DPYSL5, NALF2, BRSK1, PFKFB1, HPN, ARK2C, MAPK15, SLC6A1,
KIF5C, PTPRS, RAB6B, CELSR2, DPF1, GPC2, ATP1A3, MAPT, TMSB15A, ERICH5, RCOR2, GNG3, SEPTIN3, NKAIN1, HABP2, CTNND2, WNT7B, SBK1, SYT3, KCNQ2, ASGR1, SERPINA5, STOX2, RHBDL3, DCC,
DPYSL4, PCBP4, CAMKV, NLGN2, BTBD17, NHLH1, RP11-546B8.6, SPSB4, KCNK9, SEMA5B, FMO3, MYT1, TUBB2B, RP11-788A1.1, HGFAC, DNMT3B, TTYH1, CFHR2, PHF21B, GREB1, FSD1, APOC4, RND2, DCX, SCRT1,
FNDC5, FTCD, P2RX3, C1QL4, GPR173, KCNC1, PAX6, CYP8B1, BRSK2, DIRAS1, CELF3, SCRT2, CACNG7, FGFBP3, CFHR4, IGLON5, ARHGAP40, SHC2, SLC6A5, GAD2, MBL2, SOX3, CPB2, ADGRA1, LLGL1,
ROBO3, FABP7, CFHR1, AFM, PPFIA4, IGDCC3, FGL1, CRP, NCAN, SLC22A7, GDAP1L1, SLC32A1, NEUROD4, C8A, ITIH3, APCS, C3P1, ACOT12, MEGF10, HJV, SERPINA11, APOA5, HRG, ANGPTL8, C9,
ORM2, TRIM55, CYP2E1, PLPPR3, TFR2, FGA, CYP2C8, CHRNA4, C8B, GDF3, RP11-216N14.5, DIO1, PRODH2, FAM181A, SAA4, ORM1, TRAPPC13P1, HOXB1, LBP, DISP3, CRMP1, NKAIN4, CCDC160, SERPINA7, ELAVL3,
MAP2, STMN4, PROZ, TMEM59L, LRRC4B, ANKRD13B, PAX7, ITIH1, CNTN2, AMBP, PROC, A1BG, HP, HPX, HES5, MAP6, ZIC4, DPYS, SRCIN1, C6, F9, UNCX, TUBA1A, IGFBPL1, METRN,
HDAC6, PTPRZ1, BAAT, PON1, NKX6-1, CP, PAX3, BCORL1, NES, RP4-608O15.3, ITIH4, TMEM151B, VANGL2, MEIS3, NSG2, MYO7A, GPR50, IGFBP1, ASGR2, WNT7A, MEX3A, IRX1, B4GALNT1, MAGEL2, HPD,
PRAME, ANGPTL3, ARHGAP33, MACROH2A2, CRABP1, CRYGC, SLC25A47, RGMA, ST8SIA2, LBX1, APC2, TMEM196, APOC4-APOC2, SDK2, SERPINC1, RFX4, CRPP1, TLCD3B, SULT4A1, HAO1, NEUROG2, APOA2, FETUB, PAK3, SERPINA4,
AGXT, SHOX2, NEUROG1, GAMT, CCDC184, OR10J6P, TAGLN3, MLXIPL, INS-IGF2, OGDHL, F2, PNMA6A, ENO2, SEC14L4, TMEFF1, RTP3, CADM4, GSX2, SEZ6L2, SERPINF2, ZIC3, ANKRD6, TF, APOC1, ARNT2,
GDI1, PLG, CBX1, RBP4, DLL3, FAM171A2, POU4F1, GLDC, ISYNA1, SLIT1, GCGR, CHRD, GLYAT, ACTL6B, MAGEE1, MAGED4B, MAST1, INA, FAM219A, CASKIN1, HOXC10, PTF1A, ASIC4, ASTN1, PDZD4,
GRIA2, SLC17A6, CECR2, SRRM4, SERPINA3, MAT1A, KNG1, SLC4A3, SMO, GAP43, FAM234B, SLITRK1, PNMA8A, THRSP, KIF1A, MPP2, RP11-390F4.2, RP3-403A15.5, PAK5, SLC13A5, F13B, CLDN10, CRYGEP, UNC13A, SERPIND1

Transcription factor: ONECUT1 (one cut homeobox 1)
